Relations of Homo sapiens HSF4 in curated interaction databases, through Pathway Commons

HSF4 interacts with ACTMAP (IntAct/BioGRID) [PMID 32296183]; AKAP8L (IntAct/BioGRID) [PMID 32296183]; ALKBH4 (IntAct/BioGRID) [PMID 23145062]; BCL6 (IntAct/BioGRID) [PMID 16147992]; C10orf55 (IntAct/BioGRID) [PMID 32296183]; CDK2AP2 (IntAct/BioGRID) [PMID 21900206]; DAXX (BioGRID) [PMID 20620219]; DUSP26 (BioGRID/HPRD) [PMID 16581800]; FAM168B (IntAct/BioGRID) [PMID 32296183]; FAM200C (IntAct/BioGRID) [PMID 21900206]; FBXO28 (BioGRID) [PMID 33961781]; FKBP5 (IntAct/BioGRID) [PMID 25036637]; FOXH1 (IntAct/BioGRID) [PMID 32296183]; FOXI1 (IntAct/BioGRID) [PMID 32296183]; GFOD1 (IntAct/BioGRID) [PMID 32296183]; HGS (IntAct/BioGRID) [PMID 32296183]; HNRNPH1 (BioGRID) [PMID 26760575]; HSF1 (IntAct/BioGRID) [PMID 25036637, 33961781]; HSF2 (IntAct/BioGRID) [PMID 21258402, 25036637, 33961781]; INTS11 (IntAct/BioGRID) [PMID 32296183]; KRT31 (IntAct/BioGRID) [PMID 32296183]; KRT37 (IntAct/BioGRID) [PMID 32296183]; KRT38 (IntAct/BioGRID) [PMID 32296183]; KRT40 (IntAct/BioGRID) [PMID 32296183]; KRTAP19-6 (IntAct/BioGRID) [PMID 32296183].
HSF4 interacts with KRTAP19-7 (IntAct/BioGRID) [PMID 32296183]; KRTAP3-1 (IntAct/BioGRID) [PMID 32296183]; KRTAP6-2 (IntAct/BioGRID) [PMID 32296183]; MAPK1 (BioGRID/HPRD) [PMID 16581800]; MAPK14 (HPRD) [PMID 16581800]; MAPK3 (HPRD) [PMID 16581800]; MAPK8 (HPRD) [PMID 16581800]; MKRN3 (IntAct/BioGRID) [PMID 32296183]; MYO15A (IntAct/BioGRID) [PMID 25036637]; NHLRC4 (IntAct/BioGRID) [PMID 32296183]; NUDT21 (IntAct/BioGRID) [PMID 21900206]; NUP62 (IntAct/BioGRID) [PMID 32296183]; OIP5 (IntAct/BioGRID) [PMID 32296183]; PIH1D2 (IntAct/BioGRID) [PMID 32296183]; PITX1 (IntAct/BioGRID) [PMID 32296183]; PLA2G10 (IntAct/BioGRID) [PMID 32296183]; PPFIBP2 (IntAct/BioGRID) [PMID 32296183]; RABEP1 (IntAct/BioGRID) [PMID 25036637]; SESTD1 (IntAct/BioGRID) [PMID 25036637, 32296183, 33961781]; SLC27A5 (HPRD) [PMID 16552721]; SMARCA4 (BioGRID) [PMID 16552721]; SOX10 (IntAct/BioGRID) [PMID 32296183]; SUGT1 (IntAct/BioGRID) [PMID 25036637]; TARBP1 (IntAct/BioGRID) [PMID 25036637]; TIMM13 (IntAct/BioGRID) [PMID 25036637].
HSF4 interacts with TPM3 (IntAct/BioGRID) [PMID 32296183]; UFSP1 (IntAct/BioGRID) [PMID 32296183]; YTHDF1 (IntAct/BioGRID) [PMID 32296183]; ZMYND12 (IntAct/BioGRID) [PMID 32296183].